Organism: Homo sapiens
Source: Enrichr library Rare Diseases GeneRIF Gene Lists
Set type: genes associated with a disease
Resource: https://www.ncbi.nlm.nih.gov/gene/about-generif

Genes (9):
- CADM1 (cell adhesion molecule 1)
- EGFR (epidermal growth factor receptor)
- ING4 (inhibitor of growth family member 4)
- MIF (macrophage migration inhibitory factor)
- PTGS2 (prostaglandin-endoperoxide synthase 2)
- SHH (sonic hedgehog signaling molecule)
- TGFB1 (transforming growth factor beta 1)
- TNC (tenascin C)
- TP63 (tumor protein p63)

Gene list: Bronchiolitis obliterans organizing pneumonia
